Organism: Homo sapiens
Source: Enrichr library Rare Diseases AutoRIF Gene Lists
Set type: genes associated with a disease
Resource: https://amp.pharm.mssm.edu/geneshot/

Genes (77):
ACE, ADA, ADM, ALOX12, ALOX12B, ALOX15, ALOX15B, ALOXE3, APC, ATP1A2, BAD, BCL9L, BCR, C2, C3, CACNA1A, CAD, CAPS, CARS1, CASP3, CD4, CD68, CGA, CHAT, COIL,
CRP, DBP, ELF4, ERG, FGG, FOS, FOXP3, FRY, GAN, GCA, GIP, GIPR, HLA-DRB1, HP, ICAM1, IL16, IL6, INHA, IRF8, ITCH, JAK2, KY, LOX, MAL, MMP12,
MPI, MTHFR, NAV1, NNT, PALM, PDF, PIP, PLCB1, POLE, PPP1R15A, PTPRO, PTS, PTX3, RHO, RUNX1, SCD, SCN1A, SERPINA5, SIRPB1, SIT1, SRL, STAR, TET2, TLR4, TNF,
TREM1, TTPA

Set: Amaurosis fugax
